Phenotype: Short metacarpals with rounded proximal ends
Species: Homo sapiens
Database: Human Phenotype Ontology gene annotations
Identifier: HP:0006161
Synonyms: Short long bone of hand with rounded innermost ends
Parent terms: is a Short metacarpal

Genes with this phenotype in their diseases (1):
- ADAMTSL2 (ADAMTS like 2): geleophysic dysplasia 1 (OMIM:231050)
